# Poisoning syndrome

Organism: Homo sapiens
Source: DisGeNET, all sources
Class: Disease or Syndrome

Score 0.1 to 0.3 (1):
- COMMD1 (copper metabolism domain containing 1)

Score below 0.1, mostly text-mined (13):
- ATP7B (ATPase copper transporting beta)
- ATOX1 (antioxidant 1 copper chaperone)
- ACHE (acetylcholinesterase (Yt blood group))
- APOE (apolipoprotein E)
- ATP7A (ATPase copper transporting alpha)
- SLC31A1 (solute carrier family 31 member 1)
- SLC31A2 (solute carrier family 31 member 2)
- ESD (esterase D)
- HFE (homeostatic iron regulator)
- PRL (prolactin)
- CCL16 (C-C motif chemokine ligand 16)
- SLCO6A1 (solute carrier organic anion transporter family member 6A1)
- GSTK1 (glutathione S-transferase kappa 1)

UMLS: C0302332
